NLS-bearing protein import into nucleus
Homo sapiens, Harmonizome dataset GO Biological Process Annotations 2023

The directed movement of a protein bearing a nuclear localization signal (NLS) from the cytoplasm into the nucleus, across the nuclear membrane. (Gene Ontology, GO_0006607)

Link: http://amigo.geneontology.org/amigo/term/GO_0006607
Set type: biological process
Association: gene-biological process associations from curated gene annotations
Measurement: association by literature curation

Genes (18):
- CBLB (Cbl proto-oncogene B)
- IPO5 (importin 5)
- KPNA1 (karyopherin subunit alpha 1)
- KPNA2 (karyopherin subunit alpha 2)
- KPNA3 (karyopherin subunit alpha 3)
- KPNA4 (karyopherin subunit alpha 4)
- KPNA5 (karyopherin subunit alpha 5)
- KPNA6 (karyopherin subunit alpha 6)
- KPNA7 (karyopherin subunit alpha 7)
- KPNB1 (karyopherin subunit beta 1)
- NUP35 (nucleoporin 35)
- NUP54 (nucleoporin 54)
- RANBP2 (RAN binding protein 2)
- RGPD1 (RANBP2 like and GRIP domain containing 1)
- RGPD3 (RANBP2 like and GRIP domain containing 3)
- RGPD4 (RANBP2 like and GRIP domain containing 4)
- RGPD5 (RANBP2 like and GRIP domain containing 5)
- RGPD8 (RANBP2 like and GRIP domain containing 8)
